MAML3 (Homo sapiens): relations recorded in curated interaction databases

MAML3 interacts with CDC20 (IntAct) [PMID 17353931]; H2BC9 (IntAct/BioGRID) [PMID 30021884]; HNRNPL (BioGRID) [PMID 28611215]; MAML1 (BioGRID) [PMID 12370315]; NFX1 (IntAct/BioGRID) [PMID 20211142]; NID2 (BioGRID) [PMID 32296183]; NOTCH1 (IntAct/BioGRID) [PMID 12370315, 19995916, 20361945, 23022380]; NR3C1 (BioGRID) [PMID 31182584]; NUP35 (BioGRID) [PMID 32344865]; RAI1 (IntAct/BioGRID) [PMID 20211142]; RBPJ (IntAct/BioGRID) [PMID 12370315, 19995916, 20361945, 36129980]; SCMH1 (IntAct/BioGRID) [PMID 20211142]; SUPT5H (IntAct/BioGRID) [PMID 20211142]; VIRMA (BioGRID) [PMID 29507755]; VPS26C (BioGRID) [PMID 32296183]; ZBTB1 (IntAct/BioGRID) [PMID 20211142]; ZZZ3 (IntAct/BioGRID) [PMID 20211142].
MAML3 is in a complex with NOTCH1 (CORUM) [PMID 12370315]; NOTCH2 (CORUM) [PMID 12370315]; NOTCH4 (CORUM) [PMID 12370315].